microRNA set: GO0034098 cdc48p npl4p ufd1p aaa atpase complex
Species: Homo sapiens
Database: miEAA, miRWalk GO mature

microRNAs (18):
hsa-miR-373-3p, hsa-miR-615-3p, hsa-miR-146a-5p, hsa-miR-149-5p, hsa-miR-484, hsa-miR-155-5p, hsa-miR-335-5p, hsa-miR-30e-3p, hsa-miR-30c-5p, hsa-miR-24-3p, hsa-miR-27b-3p, hsa-miR-92a-3p, hsa-miR-877-3p, hsa-miR-193b-3p, hsa-miR-183-5p, hsa-miR-18a-3p, hsa-miR-30a-5p, hsa-miR-26b-5p
